CD8+ T cell, Spleen, Colorectal Cancer
Homo sapiens, CellMarker 2.0

Cell Ontology: CL:0000625
Papers: Single-cell transcriptome analysis reveals tumor immune microenvironment heterogenicity and granulocytes enrichment in colorectal cancer liver metastases. Cancer letters 2019 (PMID 31610266)
Tissue: Spleen
Condition: Colorectal Cancer

Marker genes (1):
- CD8A (CD8 subunit alpha): experiment (PMID 31610266)
